Organism: Saccharomyces cerevisiae
Source: TFLink, small-scale evidence (part 2 of 2)

Targets, continued:
- TAL1: Identification by mass spectrometry,experimental interaction detection [Yeastract]; PMID 11078740, 27373166, 24170807
- RPL25: Identification by mass spectrometry [Yeastract]; PMID 27373166, 24170807
- SGT2: Identification by mass spectrometry [Yeastract]; PMID 27373166, 24170807
- CAM1: Identification by mass spectrometry,array technology/partial DNA sequence identification by hybridization [Yeastract]; PMID 20385592, 27373166, 24170807
- SRX1: array technology/partial DNA sequence identification by hybridization,chromatin immunoprecipitation array,reverse transcription pcr [Yeastract]; PMID 24170807, 15343339, 23291433, 16880382
- HSP60: Identification by mass spectrometry [Yeastract]; PMID 27373166, 24170807
- LYS2: Identification by mass spectrometry [Yeastract]; PMID 27373166, 24170807
- GPP1: Identification by mass spectrometry [Yeastract]; PMID 27373166, 24170807
- HPT1: Identification by mass spectrometry [Yeastract]; PMID 27373166, 24170807
- RPS3: Identification by mass spectrometry,chromatin immunoprecipitation array [Yeastract]; PMID 19487574, 15343339, 27373166, 24170807
- ACC1: Identification by mass spectrometry [Yeastract]; PMID 27373166, 24170807
- RPL15B: Identification by mass spectrometry,chromatin immunoprecipitation array [Yeastract]; PMID 19487574, 27373166, 24170807
- MET16: array technology/partial DNA sequence identification by hybridization,experimental interaction detection [Yeastract]; PMID 19503593, 11078740, 24170807
- YHR020W: Identification by mass spectrometry,chromatin immunoprecipitation array [Yeastract]; PMID 19487574, 27373166, 24170807
- HSP78: experimental interaction detection [Yeastract]; PMID 10347154, 24170807
- HOM2: Identification by mass spectrometry,chromatin immunoprecipitation array [Yeastract]; PMID 15343339, 12399584, 27373166, 24170807
- TIF5: Identification by mass spectrometry [Yeastract]; PMID 27373166, 24170807
- GPX2: array technology/partial DNA sequence identification by hybridization,chromatin immunoprecipitation array,tag visualisation by enzyme assay [Yeastract]; PMID 15343339, 20385592, 15135069, 16880382, 24170807, 19503593
- DUG1: Identification by mass spectrometry [Yeastract]; PMID 27373166, 24170807
- UGP1: Identification by mass spectrometry,array technology/partial DNA sequence identification by hybridization,chromatin immunoprecipitation array [Yeastract]; PMID 15343339, 20385592, 27373166, 24170807
- MBF1: Identification by mass spectrometry [Yeastract]; PMID 27373166, 24170807
- GPP2: Identification by mass spectrometry,chromatin immunoprecipitation array [Yeastract]; PMID 19487574, 27373166, 24170807
- VMA1: Identification by mass spectrometry [Yeastract]; PMID 27373166, 24170807
- ADE3 (trifunctional formate-tetrahydrofolate ligase/methenyltetrahydrofolate cyclohydrolase/methylenetetrahydrofolate dehydrogenase ADE3): Identification by mass spectrometry [Yeastract]; PMID 27373166, 24170807
- RPS0B: Identification by mass spectrometry [Yeastract]; PMID 27373166, 24170807
- GET3: Identification by mass spectrometry [Yeastract]; PMID 27373166, 24170807
- PRX1: array technology/partial DNA sequence identification by hybridization,tag visualisation by enzyme assay [Yeastract]; PMID 20385592, 24170807, 15299026
- HSP82: Identification by mass spectrometry,northern blot [Yeastract]; PMID 10347154, 27373166, 24170807
- DEF1: Identification by mass spectrometry [Yeastract]; PMID 27373166, 24170807
- ABP1 (Abp1p): Identification by mass spectrometry [Yeastract]; PMID 27373166, 24170807
- SSA2: Identification by mass spectrometry [Yeastract]; PMID 27373166, 24170807
- ASN2: Identification by mass spectrometry [Yeastract]; PMID 27373166, 24170807
- TMA19: Identification by mass spectrometry [Yeastract]; PMID 27373166, 24170807
- ARO8: Identification by mass spectrometry [Yeastract]; PMID 27373166, 24170807
- RPS5: Identification by mass spectrometry [Yeastract]; PMID 27373166, 24170807
- RPN1: Identification by mass spectrometry [Yeastract]; PMID 27373166, 24170807
- CCP1: array technology/partial DNA sequence identification by hybridization,chromatin immunoprecipitation array,chromatin immunoprecipitation assay,electrophoretic mobility shift assay,experimental interaction detection,northern blot [Yeastract]; PMID 19487574, 19304952, 16313629, 17965252, 10347154, 16880382 and 2 more
- SBP1: Identification by mass spectrometry [Yeastract]; PMID 27373166, 24170807
- ADE13: Identification by mass spectrometry [Yeastract]; PMID 27373166, 24170807
- HSP26 (chaperone protein HSP26): array technology/partial DNA sequence identification by hybridization,northern blot [Yeastract]; PMID 19503593, 16880382, 10888672, 24170807
- SES1 (serine--tRNA ligase SES1): Identification by mass spectrometry [Yeastract]; PMID 27373166, 24170807
- PMC1: tag visualisation by enzyme assay [Yeastract]; PMID 11432834, 24170807
- YDL124W: Identification by mass spectrometry [Yeastract]; PMID 27373166, 24170807
- RPL5 (60S ribosomal protein uL18 RPL5): Identification by mass spectrometry [Yeastract]; PMID 27373166, 24170807
- RPS1A: Identification by mass spectrometry,chromatin immunoprecipitation array [Yeastract]; PMID 19487574, 27373166, 24170807
- APE3 (aminopeptidase Y): Identification by mass spectrometry [Yeastract]; PMID 27373166, 24170807
- RPS17B: Identification by mass spectrometry,chromatin immunoprecipitation array [Yeastract]; PMID 19487574, 27373166, 24170807
- GLN1: Identification by mass spectrometry [Yeastract]; PMID 27373166, 24170807
- NCA3: array technology/partial DNA sequence identification by hybridization,chromatin immunoprecipitation array,northern blot [Yeastract]; PMID 19487574, 19304952, 12399584, 15343339, 24170807, 19503593
- THR4: Identification by mass spectrometry,array technology/partial DNA sequence identification by hybridization [Yeastract]; PMID 24170807, 27373166, 16880382
- NEW1: Identification by mass spectrometry [Yeastract]; PMID 27373166, 24170807
- GLN4: Identification by mass spectrometry [Yeastract]; PMID 27373166, 24170807
- GUA1: Identification by mass spectrometry [Yeastract]; PMID 27373166, 24170807
- VMA4: Identification by mass spectrometry [Yeastract]; PMID 27373166, 24170807
- KES1: Identification by mass spectrometry [Yeastract]; PMID 27373166, 24170807
- RPL4B: Identification by mass spectrometry [Yeastract]; PMID 27373166, 24170807
- MET6: Identification by mass spectrometry,array technology/partial DNA sequence identification by hybridization,chromatin immunoprecipitation array [Yeastract]; PMID 24170807, 19487574, 27373166, 16880382
- CDC19: Identification by mass spectrometry,chromatin immunoprecipitation array [Yeastract]; PMID 19487574, 27373166, 24170807
- PFK1: Identification by mass spectrometry [Yeastract]; PMID 27373166, 24170807
- RPS31: Identification by mass spectrometry [Yeastract]; PMID 27373166, 24170807
- ENO1 (phosphopyruvate hydratase ENO1): Identification by mass spectrometry [Yeastract]; PMID 27373166, 24170807
- ADE57: Identification by mass spectrometry [Yeastract]; PMID 27373166, 24170807
- KRS1: Identification by mass spectrometry [Yeastract]; PMID 27373166, 24170807
- KAR2: Identification by mass spectrometry [Yeastract]; PMID 27373166, 24170807
- DBP5 (ATP-dependent RNA helicase DBP5): Identification by mass spectrometry,array technology/partial DNA sequence identification by hybridization [Yeastract]; PMID 24170807, 27373166, 16880382
- HSP104: Identification by mass spectrometry,northern blot [Yeastract]; PMID 24170807, 27373166, 10888672
- ACT1: Identification by mass spectrometry,chromatin immunoprecipitation array [Yeastract]; PMID 19487574, 27373166, 24170807
- SGS1: Identification by mass spectrometry [Yeastract]; PMID 27373166, 24170807
- GND1: Identification by mass spectrometry [Yeastract]; PMID 27373166, 24170807
- URA2: Identification by mass spectrometry [Yeastract]; PMID 27373166, 24170807
- RPS22B: Identification by mass spectrometry [Yeastract]; PMID 27373166, 24170807
- CTT1 (catalase T): array technology/partial DNA sequence identification by hybridization,chromatin immunoprecipitation array,experimental interaction detection,northern blot [Yeastract]; PMID 19487574, 10347154, 15343339, 16880382, 29607878, 11078740 and 1 more
- VTC4: Identification by mass spectrometry [Yeastract]; PMID 27373166, 24170807
- PEP4: Identification by mass spectrometry [Yeastract]; PMID 27373166, 24170807
- XRN1: Identification by mass spectrometry [Yeastract]; PMID 27373166, 24170807
- RPL38: Identification by mass spectrometry [Yeastract]; PMID 27373166, 24170807
- RPS29B: Identification by mass spectrometry,array technology/partial DNA sequence identification by hybridization [Yeastract]; PMID 20385592, 27373166, 24170807
- URA7: Identification by mass spectrometry [Yeastract]; PMID 27373166, 24170807
- CIT1: Identification by mass spectrometry,chromatin immunoprecipitation array [Yeastract]; PMID 19487574, 27373166, 24170807
- SCP160: Identification by mass spectrometry [Yeastract]; PMID 27373166, 24170807
- GUS1: Identification by mass spectrometry [Yeastract]; PMID 27373166, 24170807
- PSA1: Identification by mass spectrometry,array technology/partial DNA sequence identification by hybridization,chromatin immunoprecipitation array [Yeastract]; PMID 19487574, 20385592, 27373166, 24170807
- GLC7: Identification by mass spectrometry [Yeastract]; PMID 27373166, 24170807
- RPS25B (40S ribosomal protein eS25 RPS25B): Identification by mass spectrometry [Yeastract]; PMID 27373166, 24170807
- CLN2: array technology/partial DNA sequence identification by hybridization,chromatin immunoprecipitation array,northern blot [Yeastract]; PMID 19503593, 19487574, 8521825, 24170807
- VTC3: Identification by mass spectrometry,chromatin immunoprecipitation array [Yeastract]; PMID 12399584, 27373166, 24170807
- AHP1: Identification by mass spectrometry,array technology/partial DNA sequence identification by hybridization,chromatin immunoprecipitation array,chromatin immunoprecipitation assay,northern blot [Yeastract]; PMID 19487574, 16313629, 22912562, 11401713, 17965252, 10347154 and 7 more
- GSC2: tag visualisation by enzyme assay [Yeastract]; PMID 11432834, 24170807
- TDH1: Identification by mass spectrometry,array technology/partial DNA sequence identification by hybridization [Yeastract]; PMID 20385592, 27373166, 24170807
- CAR2: Identification by mass spectrometry [Yeastract]; PMID 27373166, 24170807
- SIS1: Identification by mass spectrometry,array technology/partial DNA sequence identification by hybridization,chromatin immunoprecipitation array [Yeastract]; PMID 19487574, 20385592, 27373166, 24170807
- GRE2: experimental interaction detection,northern blot [Yeastract]; PMID 10347154, 11078740, 11401713, 24170807
- RPS8B: Identification by mass spectrometry [Yeastract]; PMID 27373166, 24170807
- RPL8A: Identification by mass spectrometry [Yeastract]; PMID 27373166, 24170807
- OLA1: Identification by mass spectrometry,experimental interaction detection [Yeastract]; PMID 10347154, 27373166, 24170807
- GVP36: Identification by mass spectrometry,chromatin immunoprecipitation array [Yeastract]; PMID 12399584, 27373166, 24170807
- GPM1: Identification by mass spectrometry [Yeastract]; PMID 27373166, 24170807
- ALA1: Identification by mass spectrometry [Yeastract]; PMID 27373166, 24170807
- LYS1: Identification by mass spectrometry,array technology/partial DNA sequence identification by hybridization,chromatin immunoprecipitation array [Yeastract]; PMID 19487574, 20385592, 27373166, 24170807
- VPS1: Identification by mass spectrometry [Yeastract]; PMID 27373166, 24170807
- SOD1 (superoxide dismutase SOD1): chromatin immunoprecipitation array,experimental interaction detection,partial DNA sequence identification by hybridization [Yeastract]; PMID 19487574, 10347154, 12650928, 11078740, 24170807
- FAS2: Identification by mass spectrometry [Yeastract]; PMID 27373166, 24170807
- SSC1: Identification by mass spectrometry,chromatin immunoprecipitation array [Yeastract]; PMID 19487574, 27373166, 24170807
- RPS11B: Identification by mass spectrometry [Yeastract]; PMID 27373166, 24170807
- OYE2: Identification by mass spectrometry,array technology/partial DNA sequence identification by hybridization [Yeastract]; PMID 20385592, 27373166, 24170807
- DED1: Identification by mass spectrometry,nuclease assay [Yeastract]; PMID 27373166, 24170807, 17965252
- ADE6: Identification by mass spectrometry [Yeastract]; PMID 27373166, 24170807
- HMF1: Identification by mass spectrometry [Yeastract]; PMID 27373166, 24170807
- GRS1: Identification by mass spectrometry [Yeastract]; PMID 27373166, 24170807
- ADE17: Identification by mass spectrometry [Yeastract]; PMID 27373166, 24170807
- PNC1: Identification by mass spectrometry [Yeastract]; PMID 27373166, 24170807
- ADE1: Identification by mass spectrometry [Yeastract]; PMID 27373166, 24170807
- EFB1: Identification by mass spectrometry,chromatin immunoprecipitation array [Yeastract]; PMID 19487574, 27373166, 24170807
- RPL8B: Identification by mass spectrometry [Yeastract]; PMID 27373166, 24170807
- TDH3: Identification by mass spectrometry,array technology/partial DNA sequence identification by hybridization,chromatin immunoprecipitation array [Yeastract]; PMID 19487574, 20385592, 27373166, 24170807
- RPL11A: Identification by mass spectrometry [Yeastract]; PMID 27373166, 24170807
- GUK1: Identification by mass spectrometry [Yeastract]; PMID 27373166, 24170807
- SEC14: Identification by mass spectrometry [Yeastract]; PMID 27373166, 24170807
- ILS1: Identification by mass spectrometry [Yeastract]; PMID 27373166, 24170807
- CHC1: Identification by mass spectrometry,chromatin immunoprecipitation array [Yeastract]; PMID 19487574, 12399584, 27373166, 24170807
- RPL32: Identification by mass spectrometry [Yeastract]; PMID 27373166, 24170807
- YRB1: Identification by mass spectrometry [Yeastract]; PMID 27373166, 24170807
- RPL24B: Identification by mass spectrometry [Yeastract]; PMID 27373166, 24170807

Transcription factor: SKN7 (kinase-regulated stress-responsive transcription factor SKN7)
